Organism: Homo sapiens
Source: miEAA, GO Annotations indirect mature

microRNAs (53):
- hsa-let-7a-5p
- hsa-let-7b-5p
- hsa-let-7c-5p
- hsa-let-7d-5p
- hsa-let-7e-5p
- hsa-let-7f-5p
- hsa-let-7g-5p
- hsa-let-7i-5p
- hsa-miR-124-3p
- hsa-miR-1253
- hsa-miR-1303
- hsa-miR-1305
- hsa-miR-1343-5p
- hsa-miR-148a-3p
- hsa-miR-148b-3p
- hsa-miR-152-3p
- hsa-miR-182-5p
- hsa-miR-214-3p
- hsa-miR-26b-5p
- hsa-miR-29b-2-5p
- hsa-miR-302c-3p
- hsa-miR-30a-3p
- hsa-miR-30d-3p
- hsa-miR-30e-3p
- hsa-miR-3127-3p
- hsa-miR-3140-3p
- hsa-miR-320a-3p
- hsa-miR-335-3p
- hsa-miR-335-5p
- hsa-miR-3927-3p
- hsa-miR-4276
- hsa-miR-4458
- hsa-miR-4500
- hsa-miR-4502
- hsa-miR-4517
- hsa-miR-4640-3p
- hsa-miR-4650-3p
- hsa-miR-484
- hsa-miR-485-5p
- hsa-miR-4999-3p
- hsa-miR-506-3p
- hsa-miR-520f-3p
- hsa-miR-6756-3p
- hsa-miR-6770-5p
- hsa-miR-6809-5p
- hsa-miR-6831-5p
- hsa-miR-6866-5p
- hsa-miR-7-5p
- hsa-miR-877-3p
- hsa-miR-877-5p
- hsa-miR-9-5p
- hsa-miR-939-5p
- hsa-miR-98-5p

microRNA set: plasma membrane raft organization (GO:0044857)
